ketone biosynthetic process
Macaca mulatta, Gene Ontology annotations

The chemical reactions and pathways resulting in the formation of ketones, a class of organic compounds that contain the carbonyl group, CO, and in which the carbonyl group is bonded only to carbon atoms. The general formula for a ketone is RCOR, where R and R are alkyl or aryl groups.

Identifier: GO:0042181
Synonyms: ketone anabolism; ketone biosynthesis; ketone formation; ketone synthesis
Parent terms: is a ketone metabolic process; is a small molecule biosynthetic process
Child terms with annotated genes: progesterone biosynthetic process (1); menaquinone biosynthetic process (1); methylglyoxal biosynthetic process (1); aldosterone biosynthetic process (3); cortisol biosynthetic process (5); vitamin K biosynthetic process (1); testosterone biosynthetic process (3); quinone biosynthetic process (14)
Aspect: biological process
Evidence codes: IEA electronic annotation

Genes annotated directly (2):
- COQ5 (coenzyme Q5, methyltransferase): involved in, IEA
- BDH1 (3-hydroxybutyrate dehydrogenase 1): involved in, IEA

Further genes annotated to more specific terms (23):
A0A5F8AN44, AKR1C1, CACNA1H, COQ2, COQ3, COQ4, COQ6, COQ7, COQ8A, COQ8B, COQ9, CYP11B1, CYP11B2, CYP17A1, CYP21A2, HSD3B1, LOC711440, PDSS1, PDSS2, RTN4IP1, SRD5A2, TPI1, UBIAD1
